Organism: Mus musculus
Source: Alliance of Genome Resources disease annotations
Evidence codes: IEA electronic annotation; TAS traceable author statement

Associated genes (1):
- Auts2 (autism susceptibility candidate 2): implicated, TAS (Auts2<tm1Mhos>) PMID:26717414 | implicated via orthology, IEA based on AUTS2 (Hsa)

Disease: autosomal dominant intellectual developmental disorder 26
An autosomal dominant intellectual developmental disorder that has material basis in an autosomal dominant mutation of the AUTS2 gene on chromosome 7q11.22.
Identifier: DOID:0070056
Synonyms: autosomal dominant mental retardation 26; autosomal dominant non-syndromic intellectual disability 26; MRD26
Parent terms: is a autosomal dominant intellectual developmental disorder
